Organism: Mus musculus
Source: Gene Ontology annotations
Aspect: biological process
Further genes annotated only to more specific terms: 738
Evidence codes: IBA biological aspect of ancestor; IDA direct assay; IEA electronic annotation; ISO sequence orthology; ISS sequence or structural similarity

Genes annotated directly (11):
- Hmga2 (high mobility group AT-hook 2): involved in, IDA PMID:14645522; ISO
- Bin1 (bridging integrator 1): involved in, ISO
- E4f1 (E4F transcription factor 1): involved in, IDA PMID:14645522; IEA; ISO
- Insm2 (insulinoma-associated 2): involved in, IBA
- Dcun1d3 (defective in cullin neddylation 1 domain containing 3): involved in, ISS; IEA; ISO
- Ankk1 (ankyrin repeat and kinase domain containing 1): acts upstream of or within, IDA (occurs in forebrain neuroblast) PMID:27166167; ISO (occurs in neuroblast (sensu Vertebrata)) PMID:27166167 | involved in, IBA
- Insm1 (insulinoma-associated 1): involved in, IBA
- Sox9 (SRY (sex determining region Y)-box 9): involved in, ISS; IEA; ISO
- Myc (Myc proto-oncogene, bHLH transcription factor): involved in, ISO
- Usp44 (ubiquitin specific peptidase 44): involved in, IBA
- Rprd1b (regulation of nuclear pre-mRNA domain containing 1B): involved in, ISS; ISO

Genes annotated directly: involved in, IEA (8):
- Atrx (ATRX, chromatin remodeler)
- Fbxw5 (F-box and WD-40 domain protein 5)
- Fgfr1 (fibroblast growth factor receptor 1)
- Fgfr2 (fibroblast growth factor receptor 2)
- Fgfr3 (fibroblast growth factor receptor 3)
- Pkd1 (polycystin 1, transient receptor potential channel interacting)
- Rab11fip4 (RAB11 family interacting protein 4 (class II))
- Wapl (WAPL cohesin release factor)

Genes annotated directly: involved in, IEA; ISO (4):
- Sfrp1 (secreted frizzled-related protein 1)
- Snd1 (staphylococcal nuclease and tudor domain containing 1)
- Txlng (taxilin gamma)
- Usp51 (ubiquitin specific protease 51)

GO term: regulation of cell cycle process
Any process that modulates a cellular process that is involved in the progression of biochemical and morphological phases and events that occur in a cell during successive cell replication or nuclear replication events.
Identifier: GO:0010564
Parent terms: is a regulation of cell cycle
Regulates: regulates cell cycle process
Child terms with annotated genes: regulation of sister chromatid cohesion (20); regulation of mitotic nuclear division (121); regulation of reciprocal meiotic recombination (4); negative regulation of cell cycle process (284); regulation of centriole-centriole cohesion (3); regulation of cytokinesis (93); regulation of DNA endoreduplication (4); regulation of spindle elongation (1); regulation of cytokinetic process (7); regulation of nuclear cell cycle DNA replication (13); regulation of meiotic nuclear division (42); regulation of mitotic centrosome separation (8); regulation of centrosome cycle (59); regulation of chromosome segregation (135); regulation of attachment of spindle microtubules to kinetochore (21); regulation of G0 to G1 transition (36); positive regulation of cell cycle process (280); regulation of synaptonemal complex assembly (1); regulation of spindle organization (46); regulation of cell cycle phase transition (441); regulation of meiotic DNA double-strand break formation (1); regulation of mitotic chromosome condensation (2); regulation of G1 to G0 transition (5); regulation of meiotic cell cycle process involved in oocyte maturation (3); regulation of centriole elongation (9); regulation of mitotic nuclear envelope disassembly (1)
